Gene set: presbyopia
Species: Homo sapiens
Database: Harmonizome dataset DISEASES Text-mining Gene-Disease Association Evidence Scores
Set type: disease
Association: gene-disease associations from automated text-mining of biomedical literature
Measurement: association by text-mining

Genes (28):
- CPNE6 (copine 6)
- BCAP29 (B cell receptor associated protein 29)
- IPO5 (importin 5)
- RP1L1 (RP1 like 1)
- ATL2 (atlastin GTPase 2)
- CAPN1 (calpain 1)
- HIVEP3 (HIVEP zinc finger 3)
- FBLN1 (fibulin 1)
- FBN1 (fibrillin 1)
- CTSC (cathepsin C)
- IFITM2 (interferon induced transmembrane protein 2)
- PER1 (period circadian regulator 1)
- LAMA3 (laminin subunit alpha 3)
- NDUFS3 (NADH:ubiquinone oxidoreductase core subunit S3)
- ADD1 (adducin 1)
- SRCIN1 (SRC kinase signaling inhibitor 1)
- LOXL1 (lysyl oxidase like 1)
- EPB41 (erythrocyte membrane protein band 4.1)
- LEFTY1 (left-right determination factor 1)
- CALD1 (caldesmon 1)
- ITGAM (integrin subunit alpha M)
- BSG (basigin (Ok blood group))
- LGALS1 (galectin 1)
- PER2 (period circadian regulator 2)
- DPT (dermatopontin)
- TTR (transthyretin)
- F7 (coagulation factor VII)
- PROS1 (protein S)
